Gene-disease associations from all sources, text mining included, DisGeNET
Organism: Homo sapiens

Phosphoenolpyruvate carboxykinase deficiency: PCK1, PCK2
Phosphoglycerate Kinase 1 Deficiency: PGK1, IMPDH1, PGK1P1
Phosphohydroxylysinuria: PHYKPL, HYKK
Phosphoserine Aminotransferase Deficiency: PSAT1, PHGDH
Photodamaged skin: ELN, ALOX12B, ELANE
Photodermatosis: TNFRSF8, HSPB1, HSPB2, HSPB3
Photomyoclonic seizures: KCTD7
Photoreceptor layer loss on macular OCT: HLA-A, PMM2, TRNT1
Photosensitive Trichothiodystrophy: ERCC2, MPLKIP, ERCC3, GTF2H5
Photosensitivity Disorders: COX2, PTGS2, FERMT1, MTCO2P12
Physical Anhedonia: COMT
Physical Appearance, Body: GH1
Physical aggression: PIGL, PANK2
Physical violence: MAOA, CCRL2, EIF2AK1, CCHCR1
Physiologic Intraocular Pressure: PKHD1, TMCO1, FAT3
Physiological Sexual Disorders: PRL, PTGER1, PTGER2, PTGER4
Physiological hyperbilirubinemia (disorder): UGT1A1
Pica Disease: DHPS, DEAF1, ELP2, TRAF7, TMPRSS6
Pick Complex: MAPT
Picornaviridae Infections: SRSF3, TDP2, IFIH1, DHX58
Pierre Robin sequence with pectus excavatum and rib and scapular anomalies: SOX9
Pierre Robin syndrome with fetal chondrodysplasia: COL11A2, COL11A1, COL2A1
Pigeon Breeder's Lung: TNF, SMAD3, TIMP3, FOXP3, EBF3
Pigment deposition in the trabecular meshwork: LOXL1
Pigment dispersion: PMEL
Pigment gallstones: GPI, HBB
Pigmentation: MC1R
Pigmentation anomalies of sun-exposed skin: ERCC6
Pigmentation of the sclera: GNAQ, HGD, PRKAR1A
Pigmented Dermatofibrosarcoma Protuberans (Bednar Tumor): PDGFB, COL1A1
Pigmented Nodular Adrenocortical Disease, Primary, 2: PDE11A, PRKAR1A, CYCTP
Pigmented Paravenous Chorioretinal Atrophy: CRB1, PLXNA2
Pigmented actinic keratosis: SOX10
Pigmented hairy epidermal nevus: ACTB
Pigmented micronodular adrenocortical disease: PRKACA, PRKAR1A, PDE8B, PDE11A
Pilar and trichilemmal cysts: PCNA
Pilar cyst: PLCD1
Pilar tumor: CALB2, CD34, TP53
Pili annulati: FZD10
Pili torti developmental delay neurological abnormalities: HEPHL1
